beta-catenin destruction complex disassembly
Bos taurus, Gene Ontology annotations

The disaggregation of a beta-catenin destruction complex into its constituent components.

Identifier: GO:1904886
Synonyms: APC-Axin-1-beta-catenin complex disassembly; Axin-APC-beta-catenin-GSK3B complex disassembly; BDC disassembly; beta-catenin degradation complex disassembly; dissociation of beta-catenin degradation complex
Parent terms: is a protein-containing complex disassembly; part of canonical Wnt signaling pathway
Aspect: biological process
Evidence codes: IEA electronic annotation

Genes annotated directly (1):
- SMAD7 (SMAD family member 7): involved in, IEA
